# metaphase/anaphase transition of mitotic cell cycle

Organism: Canis lupus familiaris
Source: Gene Ontology annotations
Aspect: biological process
Evidence codes: IBA biological aspect of ancestor; IEA electronic annotation

The cell cycle process in which a cell progresses from metaphase to anaphase during mitosis, triggered by the activation of the anaphase promoting complex by Cdc20/Sleepy homolog which results in the degradation of Securin.

Genes annotated directly (4):
- A0A8I3NFQ4: involved in, IEA
- ANAPC1 (anaphase promoting complex subunit 1): involved in, IBA; IEA
- ANAPC2 (anaphase promoting complex subunit 2): involved in, IBA; IEA
- CDC27 (cell division cycle 27): involved in, IBA; IEA

Identifier: GO:0007091
Synonyms: metaphase/anaphase transition by anaphase-promoting complex-dependent proteasomal ubiquitin-dependent protein catabolic process; mitotic metaphase/anaphase transition
Parent terms: is a mitotic cell cycle phase transition; is a metaphase/anaphase transition of cell cycle
